Organism: Homo sapiens
Source: miEAA, TransmiR Transcription factors precursor

microRNAs (395):
hsa-mir-3917, hsa-mir-637, hsa-mir-4498, hsa-mir-6731, hsa-mir-6844, hsa-mir-6889, hsa-mir-1236, hsa-mir-6511b-1, hsa-mir-5706, hsa-mir-3680-2, hsa-mir-3163, hsa-mir-6819, hsa-mir-6738, hsa-mir-938, hsa-mir-25, hsa-mir-8064, hsa-mir-548s, hsa-mir-4644, hsa-mir-4515, hsa-mir-3180-1, hsa-mir-3155a, hsa-mir-4422, hsa-mir-5010, hsa-mir-93, hsa-mir-4710,
hsa-mir-155, hsa-mir-3609, hsa-mir-4485, hsa-mir-3922, hsa-mir-760, hsa-mir-6751, hsa-mir-6871, hsa-mir-621, hsa-mir-4659a, hsa-mir-590, hsa-mir-6853, hsa-mir-4517, hsa-mir-6893, hsa-mir-3939, hsa-mir-4742, hsa-mir-6509, hsa-mir-210, hsa-mir-153-1, hsa-mir-3180-2, hsa-mir-6870, hsa-mir-6850, hsa-mir-4323, hsa-mir-12124, hsa-mir-613, hsa-mir-6764,
hsa-mir-4657, hsa-mir-3140, hsa-mir-7705, hsa-mir-1291, hsa-mir-1322, hsa-mir-1306, hsa-mir-4315-1, hsa-mir-3150a, hsa-mir-6125, hsa-mir-6769a, hsa-mir-2277, hsa-mir-4453, hsa-mir-92a-1, hsa-mir-3165, hsa-mir-3193, hsa-mir-3940, hsa-mir-1301, hsa-mir-4730, hsa-mir-3942, hsa-mir-3614, hsa-mir-1183, hsa-mir-4738, hsa-mir-124-1, hsa-mir-8078, hsa-mir-10396a,
hsa-mir-6862-1, hsa-mir-4774, hsa-mir-943, hsa-mir-641, hsa-mir-604, hsa-mir-6852, hsa-mir-4804, hsa-mir-612, hsa-mir-1302-2, hsa-mir-5093, hsa-mir-8057, hsa-mir-4741, hsa-mir-20a, hsa-mir-4745, hsa-mir-6798, hsa-mir-12122, hsa-mir-548ar, hsa-mir-6825, hsa-mir-5787, hsa-mir-151a, hsa-mir-5695, hsa-mir-4512, hsa-mir-30c-1, hsa-mir-2861, hsa-mir-6511a-1,
hsa-mir-3691, hsa-mir-4800, hsa-mir-1914, hsa-mir-3153, hsa-mir-6803, hsa-mir-3662, hsa-mir-2682, hsa-mir-4467, hsa-mir-6864, hsa-mir-9-3, hsa-mir-6726, hsa-mir-10400, hsa-mir-6717, hsa-mir-639, hsa-mir-19b-1, hsa-mir-6753, hsa-mir-4695, hsa-mir-12127, hsa-mir-12136, hsa-mir-19a, hsa-mir-6802, hsa-mir-8075, hsa-mir-5188, hsa-mir-4731, hsa-mir-4797,
hsa-mir-640, hsa-mir-636, hsa-mir-6874, hsa-mir-26b, hsa-mir-4651, hsa-mir-6770-3, hsa-mir-4479, hsa-mir-647, hsa-mir-6770-1, hsa-mir-4781, hsa-mir-1184-1, hsa-mir-146b, hsa-mir-7111, hsa-mir-1539, hsa-mir-6787, hsa-mir-3651, hsa-mir-6767, hsa-mir-22, hsa-mir-6832, hsa-mir-937, hsa-mir-6502, hsa-mir-6080, hsa-mir-6813, hsa-mir-548at, hsa-mir-6800,
hsa-mir-6743, hsa-mir-5009, hsa-mir-6869, hsa-mir-7106, hsa-mir-4648, hsa-mir-1976, hsa-mir-3661, hsa-mir-326, hsa-mir-4525, hsa-mir-4750, hsa-mir-6776, hsa-mir-3654, hsa-mir-3180-3, hsa-mir-4646, hsa-mir-378d-2, hsa-mir-1302-10, hsa-mir-5692c-2, hsa-mir-6866, hsa-mir-593, hsa-mir-3162, hsa-mir-3611, hsa-mir-3135a, hsa-let-7g, hsa-mir-4779, hsa-mir-1292,
hsa-mir-17, hsa-mir-5091, hsa-mir-1278, hsa-mir-4315-2, hsa-mir-564, hsa-mir-762, hsa-mir-103a-2, hsa-mir-6804, hsa-mir-3620, hsa-mir-4449, hsa-mir-2909, hsa-mir-623, hsa-mir-9898, hsa-mir-625, hsa-mir-4639, hsa-mir-4729, hsa-mir-3173, hsa-mir-4677, hsa-mir-3648-2, hsa-mir-6835, hsa-mir-5004, hsa-mir-638, hsa-mir-146a, hsa-mir-6848, hsa-mir-221,
hsa-mir-6801, hsa-mir-339, hsa-mir-4721, hsa-mir-4523, hsa-mir-4749, hsa-mir-5582, hsa-mir-4434, hsa-mir-4470, hsa-mir-133a-2, hsa-mir-6782, hsa-mir-3178, hsa-mir-5090, hsa-mir-4487, hsa-mir-4748, hsa-mir-6728, hsa-mir-3909, hsa-mir-6771, hsa-mir-128-1, hsa-mir-3137, hsa-mir-6789, hsa-mir-1227, hsa-mir-6842, hsa-mir-4744, hsa-mir-628, hsa-mir-3142,
hsa-let-7f-1, hsa-mir-6824, hsa-mir-4326, hsa-mir-548al, hsa-mir-1266, hsa-mir-4771-2, hsa-mir-5690, hsa-mir-4448, hsa-mir-580, hsa-mir-3677, hsa-mir-137, hsa-mir-1233-1, hsa-mir-92b, hsa-mir-6514, hsa-mir-3202-1, hsa-mir-4728, hsa-mir-3181, hsa-mir-10399, hsa-mir-4312, hsa-mir-6822, hsa-mir-4514, hsa-mir-3658, hsa-mir-548d-1, hsa-mir-18a, hsa-mir-576,
hsa-mir-185, hsa-mir-3188, hsa-mir-1825, hsa-mir-3180-5, hsa-mir-4687, hsa-mir-6754, hsa-mir-193a, hsa-mir-4660, hsa-mir-6799, hsa-mir-3177, hsa-mir-6849, hsa-mir-139, hsa-mir-939, hsa-mir-4680, hsa-mir-6876, hsa-mir-671, hsa-mir-7976, hsa-mir-4681, hsa-mir-6859-1, hsa-mir-3115, hsa-mir-3684, hsa-mir-635, hsa-mir-6796, hsa-mir-4685, hsa-mir-4999,
hsa-mir-940, hsa-mir-6810, hsa-mir-6882, hsa-mir-9-2, hsa-mir-548o-2, hsa-mir-3146, hsa-mir-3175, hsa-mir-98, hsa-mir-3186, hsa-mir-1271, hsa-mir-499a, hsa-mir-6090, hsa-mir-4530, hsa-mir-548k, hsa-mir-6865, hsa-mir-106b, hsa-mir-147b, hsa-mir-6793, hsa-mir-6816, hsa-mir-626, hsa-mir-6529, hsa-mir-5088, hsa-mir-7155, hsa-mir-6786, hsa-mir-5684,
hsa-mir-5696, hsa-mir-4723, hsa-mir-591, hsa-mir-586, hsa-mir-1233-2, hsa-mir-378e, hsa-mir-1289-1, hsa-mir-1908, hsa-mir-4442, hsa-mir-766, hsa-mir-6879, hsa-mir-6766, hsa-mir-6847, hsa-mir-12119, hsa-mir-1302-9, hsa-mir-101-2, hsa-mir-6859-3, hsa-mir-3692, hsa-mir-1915, hsa-mir-6791, hsa-mir-6794, hsa-mir-4256, hsa-mir-3125, hsa-mir-1285-1, hsa-mir-5094,
hsa-mir-6831, hsa-mir-6736, hsa-mir-30e, hsa-mir-5001, hsa-mir-1234, hsa-mir-3960, hsa-mir-609, hsa-mir-4482, hsa-mir-6875, hsa-mir-1273c, hsa-mir-6079, hsa-mir-4469, hsa-mir-550a-1, hsa-mir-4511, hsa-mir-1296, hsa-mir-6759, hsa-let-7a-1, hsa-mir-1909, hsa-mir-4633, hsa-mir-4519, hsa-mir-6818, hsa-mir-4755, hsa-mir-8055, hsa-mir-1225, hsa-mir-103a-1,
hsa-mir-1302-11, hsa-mir-558, hsa-mir-33a, hsa-mir-644a, hsa-mir-648, hsa-mir-877, hsa-mir-107, hsa-mir-6881, hsa-mir-1307, hsa-mir-6508, hsa-mir-320e, hsa-let-7d, hsa-mir-663a, hsa-mir-3618, hsa-mir-4737, hsa-mir-1302-4, hsa-mir-1290, hsa-mir-1913, hsa-mir-6513, hsa-mir-1294, hsa-mir-4796, hsa-mir-6821, hsa-let-7i, hsa-mir-4655, hsa-mir-570,
hsa-mir-3121, hsa-mir-6755, hsa-mir-1-1, hsa-mir-1302-3, hsa-mir-3613, hsa-mir-1293, hsa-mir-661, hsa-mir-4424, hsa-mir-4504, hsa-mir-6862-2, hsa-mir-555, hsa-mir-320a, hsa-mir-922, hsa-let-7f-2, hsa-mir-3138, hsa-mir-10392, hsa-mir-6741, hsa-mir-5585, hsa-mir-7110, hsa-mir-568

microRNA set: CBFB
